increased omental fat pad weight
Rattus norvegicus, Rat Genome Database, Mammalian Phenotype annotations

greater than average weight of the encapsulated adipose tissue associated with the fold of peritoneal tissue that extends from the stomach to the posterior abdominal wall after associating with the transverse colon

Identifier: MP:0010045
Synonyms: increased omental fat depot weight
Parent terms: is a abnormal omental fat pad morphology

Genes whose perturbation gives this phenotype (1):
- Adcy3 (adenylate cyclase 3): PMID:40492272; PMID:39632398
